# HNRNPAB

Organism: Homo sapiens
Source: miEAA, NPInter mature

microRNAs (108):
hsa-miR-615-3p, hsa-miR-3143, hsa-miR-4326, hsa-miR-424-3p, hsa-miR-320c, hsa-miR-3163, hsa-miR-320a-3p, hsa-miR-4298, hsa-miR-330-3p, hsa-miR-551b-3p, hsa-miR-10b-3p, hsa-miR-4271, hsa-miR-3153, hsa-miR-600, hsa-miR-200b-3p, hsa-miR-559, hsa-miR-374a-3p, hsa-miR-3144-3p, hsa-miR-501-3p, hsa-miR-150-3p, hsa-miR-3200-3p, hsa-miR-101-3p, hsa-miR-875-3p, hsa-miR-889-3p, hsa-miR-410-3p,
hsa-miR-590-3p, hsa-miR-297, hsa-miR-504-5p, hsa-miR-548d-3p, hsa-miR-302c-3p, hsa-miR-873-5p, hsa-miR-548j-5p, hsa-miR-553, hsa-miR-1468-5p, hsa-miR-4282, hsa-miR-1282, hsa-miR-488-3p, hsa-miR-1272, hsa-miR-548n, hsa-miR-1275, hsa-miR-548m, hsa-miR-597-5p, hsa-miR-625-3p, hsa-miR-599, hsa-miR-1263, hsa-miR-582-3p, hsa-miR-548b-3p, hsa-miR-548h-5p, hsa-miR-1224-3p, hsa-miR-561-3p,
hsa-miR-1228-3p, hsa-miR-370-3p, hsa-miR-18b-3p, hsa-miR-4255, hsa-miR-548w, hsa-miR-502-3p, hsa-miR-369-3p, hsa-miR-637, hsa-miR-340-3p, hsa-miR-9-3p, hsa-miR-34a-3p, hsa-miR-617, hsa-miR-492, hsa-miR-518c-3p, hsa-miR-1299, hsa-miR-141-3p, hsa-miR-374b-3p, hsa-miR-493-3p, hsa-miR-655-3p, hsa-miR-145-3p, hsa-miR-2110, hsa-miR-545-3p, hsa-miR-675-3p, hsa-miR-125a-3p, hsa-miR-323a-3p,
hsa-miR-144-3p, hsa-miR-513a-3p, hsa-miR-186-3p, hsa-miR-142-3p, hsa-miR-323b-3p, hsa-miR-548i, hsa-miR-203a-3p, hsa-miR-421, hsa-miR-1302, hsa-miR-1322, hsa-miR-376a-5p, hsa-miR-548a-5p, hsa-miR-124-3p, hsa-miR-495-3p, hsa-miR-3116, hsa-miR-548l, hsa-miR-149-3p, hsa-miR-1976, hsa-miR-18a-3p, hsa-miR-548k, hsa-miR-338-3p, hsa-miR-4289, hsa-miR-193b-3p, hsa-miR-631, hsa-miR-3157-5p,
hsa-miR-320b, hsa-miR-624-3p, hsa-miR-200a-3p, hsa-miR-139-3p, hsa-miR-505-3p, hsa-miR-652-3p, hsa-miR-192-3p, hsa-miR-548c-3p
